Organism: Mus musculus
Source: Gene Ontology annotations
Aspect: biological process
Evidence codes: IDA direct assay; IEA electronic annotation; ISO sequence orthology; ISS sequence or structural similarity

Genes annotated directly (7):
- Tnks2 (tankyrase, TRF1-interacting ankyrin-related ADP-ribose polymerase 2): involved in, ISS; ISO
- Enpp1 (ectonucleotide pyrophosphatase/phosphodiesterase 1): acts upstream of or within negative effect, IDA PMID:27406238
- Parp10 (poly (ADP-ribose) polymerase family, member 10): involved in, IEA; ISO
- Parp2 (poly (ADP-ribose) polymerase family, member 2): involved in, ISS; IEA; ISO
- Parp14 (poly (ADP-ribose) polymerase family, member 14): involved in, ISO
- Parp1 (poly (ADP-ribose) polymerase family, member 1): acts upstream of or within, IDA PMID:24449909; ISO | involved in, IDA PMID:28991266; ISO
- Tnks (tankyrase, TRF1-interacting ankyrin-related ADP-ribose polymerase): involved in, ISS; IEA; ISO

Genes annotated directly: acts upstream of or within, ISO (8):
Mapk8 Casp1 Casp3 Macroh2a1 Sirt6 Casp7 Yars1 Hpf1

GO term: protein poly-ADP-ribosylation
The transfer of multiple ADP-ribose residues from NAD to a protein amino acid, forming a poly(ADP-ribose) chain.
Identifier: GO:0070212
Synonyms: addition of poly-ADP-ribose to protein; poly(ADP-ribose) addition to protein; protein amino acid poly-ADP-ribosylation; protein poly(ADP-ribose) synthesis
Parent terms: is a post-translational protein modification
